# Prr14l

Organism: Mus musculus
Source: miEAA, NPInter mature

microRNAs (4):
mmu-miR-27a-3p, mmu-miR-27b-3p, mmu-miR-433-3p, mmu-miR-6240
